# protein-L-histidine N-tele-methyltransferase activity

Organism: Danio rerio
Source: Gene Ontology annotations
Aspect: molecular function
Evidence codes: IBA biological aspect of ancestor; IEA electronic annotation; ISS sequence or structural similarity

Catalysis of the reaction: L-histidyl-[protein] + S-adenosyl-L-methionine = N(tele)-methyl-L-histidyl-[protein] + S-adenosyl-L-homocysteine.

Genes annotated directly (2):
- setd3 (SET domain containing 3, actin histidine methyltransferase): enables, IEA; ISS; IBA
- mettl18 (methyltransferase 18, RPL3 N3-histidine): enables, IEA; IBA

Identifier: GO:0018064
Synonyms: peptidyl-histidine N-methyltransferase activity
Parent terms: is a N-methyltransferase activity; is a protein methyltransferase activity; is a S-adenosylmethionine-dependent methyltransferase activity
